microfibril assembly
Macaca mulatta, Gene Ontology annotations

The aggregation, arrangement and bonding together of microfibril.

Identifier: GO:0160054
Parent terms: is a cellular component assembly; is a supramolecular fiber organization
Aspect: biological process
Evidence codes: IEA electronic annotation

Genes annotated directly (1):
- THSD4 (thrombospondin type 1 domain containing 4): involved in, IEA
